response to salt
Caenorhabditis elegans, Gene Ontology annotations

Any process that results in a change in state or activity of a cell or an organism (in terms of movement, secretion, enzyme production, gene expression, etc.) as a result of a salt stimulus.

Identifier: GO:1902074
Parent terms: is a response to chemical
Child terms with annotated genes: cellular response to salt (7)
Aspect: biological process
Evidence codes: IEA electronic annotation; IGI genetic interaction; IMP mutant phenotype

Genes annotated directly (13):
- gcy-6 (Receptor-type guanylate cyclase gcy-6): involved in, IMP PMID:19523832
- daf-18 (Phosphatidylinositol 3,4,5-trisphosphate 3-phosphatase and dual-specificity protein phosphatase daf-18): involved in, IGI with egl-30 (has input sodium chloride; occurs in ASER) PMID:20837997; IGI with pkc-1 (has input sodium chloride; occurs in ASER) PMID:20837997; IGI with akt-1 (has input sodium chloride) PMID:20837997; IGI with age-1 (has input sodium chloride) PMID:20837997; 2 more
- gcy-4 (Receptor-type guanylate cyclase gcy-4): involved in, IGI with gcy-22 PMID:19523832; IEA
- che-1 (C2H2-type domain-containing protein;Transcription factor che-1): involved in, IMP PMID:19523832; IMP (has input sodium chloride; occurs in ASE) PMID:20837997
- akt-1 (Serine/threonine-protein kinase akt-1): involved in, IGI with daf-18 (has input sodium chloride) PMID:20837997
- pkc-1 (Protein kinase C;Protein kinase C-like 1B): involved in, IGI with daf-18 (has input sodium chloride; occurs in ASER) PMID:20837997; IMP (has input sodium chloride; occurs in ASER) PMID:20837997
- gcy-3 (Guanylate cyclase;Receptor-type guanylate cyclase gcy-3): involved in, IEA
- gcy-5 (Receptor-type guanylate cyclase gcy-5): involved in, IMP PMID:19523832
- gcy-1 (Receptor-type guanylate cyclase gcy-1): involved in, IMP PMID:19523832; IEA
- grk-2 (G protein-coupled receptor kinase 2): involved in, IMP PMID:16407969
- age-1 (Phosphatidylinositol 3-kinase age-1): involved in, IGI with daf-18 (has input sodium chloride) PMID:20837997
- gcy-14 (Receptor-type guanylate cyclase gcy-14): involved in, IMP PMID:19523832; IMP (has input sodium chloride) PMID:23664973
- gcy-22 (Receptor-type guanylate cyclase gcy-22): involved in, IGI with gcy-4 PMID:19523832; IMP PMID:19523832; IGI with daf-18 (has input sodium chloride) PMID:20837997

Shown not to apply (1):
- gcy-5 : involved in, IMP PMID:16547101

Further genes annotated to more specific terms (6):
tom-1, bli-4, osm-6, daf-2, unc-31, ins-6
